Relations of Homo sapiens ERO1A in MSigDB transcription factor motif sets, through Pathway Commons

ERO1A has its expression controlled by HIF1A; MAFG.